Relations of Homo sapiens HEXD in MSigDB transcription factor motif sets, through Pathway Commons

HEXD has its expression controlled by GTF2A1; GTF2A2.